malate transmembrane transporter activity
Saccharomyces cerevisiae S288C, Gene Ontology annotations

Enables the transfer of malate from one side of a membrane to the other. Malate is a chiral hydroxydicarboxylic acid, hydroxybutanedioic acid. The (+) enantiomer is an important intermediate in metabolism as a component of both the TCA cycle and the glyoxylate cycle.

Identifier: GO:0015140
Parent terms: is a C4-dicarboxylate transmembrane transporter activity
Aspect: molecular function
Evidence codes: IBA biological aspect of ancestor

Genes annotated directly (1):
- DIC1 (Dic1p): enables, IBA
